Organism: Danio rerio
Source: FishEnrichr library Phenotype GeneRIF Predicted zscore
Set type: genes predicted for the term from their co-expression with genes already linked to it

Genes (81):
slc4a2a, cnn2, ddx39ab, brd2a, akap12b, plod1a, zbtb16a, asb11, lama1, ryk, cd2ap, ybx1, tfap2c, fzd7b, pou5f3, cxcr4a, wls, jupa, pdgfra, cemip2, ephb4b, sae1, sox11a, dvl2, tp63,
slc26a6l1, elavl1a, snai1a, has2, fgfr1a, lamb1a, hmcn2, dlx3b, ehd1b, dkc1, snw1, frem1b, smarca4a, hnf1ba, cers2b, pak2a, pnn, ren, wnt5b, bms1, lfng, sfrp1a, vox, rac1a, ssrp1a,
stm, apela, id1, gpc4, ctcf, hdac1, igf2bp1, krt8, fbn3, ccnd1, dlc, nipblb, slc43a1a, tdgf1, amotl2a, snu13b, smo, tbx16, dusp6, bmp2b, vangl2, fbl, etv4, lama5, sox3,
mych, tp53, yap1, ackr3b, rbmx, csad

Gene set: lateral line development
